Gene set: Anemia, Sickle Cell
Species: Homo sapiens
Database: Enrichr library PhenGenI Association 2021
Set type: genes mapped to variants associated with a trait
Resource: https://www.ncbi.nlm.nih.gov/gap/phegeni

Genes (49):
ABCB11 ARAP1 ATP6V0A4 B3GAT2 BCL11A CLEC12B CSMD1 ECRG4 HLX-AS1 KCNN2 KLHL29 LINC01191 LOC101927854 LOC102724020 LRRTM1 LYPLA1P3 MAD2L1 MCC MIR3662 MIR4301 MTND4P25 MYB NCK2 NPRL3 OR51I1
OR51I2 OR51L1 OR51P1P PDE5A PHEX PLEKHG1 PRDM5 RNA5SP87 SAR1AP3 SEPHS1P7 TENM3 THRB TMEFF2 TMPRSS5 UGT1A1 UGT1A10 UGT1A3 UGT1A4 UGT1A5 UGT1A6 UGT1A7 UGT1A8 UGT1A9 YTHDC2
